# interleukin-2-mediated signaling pathway

Organism: Homo sapiens
Source: miEAA, miRPathDB GO Biological process mature

microRNAs (2):
hsa-miR-141-3p hsa-miR-23b-3p
